# DGCR2

Organism: Homo sapiens
Source: Harmonizome dataset Pathway Commons Protein-Protein Interactions
Set type: interacting protein
Association: protein-protein associations from low-throughput or high-throughput protein-protein interaction data
Measurement: association by data aggregation

DiGeorge syndrome critical region gene 2. Deletions of the 22q11.2 have been associated with a wide range of developmental defects (notably DiGeorge syndrome, velocardiofacial syndrome, conotruncal anomaly face syndrome and isolated conotruncal cardiac defects) classified under the acronym CATCH 22. The DGCR2 gene encodes a novel putative adhesion receptor protein, which could play a role in neural crest cells migration, a process which has been proposed to be altered in DiGeorge syndrome. Alternative splicing results in multiple transcript variants.[provided by RefSeq, May 2010] (NCBI Entrez Gene Database, 9993)

Genes (3):
- DDIT3 (DNA damage inducible transcript 3)
- SMURF2 (SMAD specific E3 ubiquitin protein ligase 2)
- HNRNPD (heterogeneous nuclear ribonucleoprotein D)

Link: http://www.ncbi.nlm.nih.gov/gene/9993
